Relations of Homo sapiens HOXB2 in MSigDB transcription factor motif sets, through Pathway Commons

HOXB2 has its expression controlled by CEBPG; CUX1; GATA4; GTF3A; IL10; LEF1; MAZ; MEIS1; PAX2; PAX4; PBX1; POU2F1; RORA; RREB1; SREBF1; STAT1; TEF; TGIF1; VDR; ZIC2.